Organism: Homo sapiens
Source: DGIdb

Targets (11):
- KDM4A (lysine demethylase 4A): DTC
- RACGAP1 (Rac GTPase activating protein 1): DTC
- KDM4E (lysine demethylase 4E): DTC
- ALDH1A1 (aldehyde dehydrogenase 1 family member A1): DTC
- WRN (WRN RecQ like helicase): DTC
- CBX1 (chromobox 1): DTC
- PLK1 (polo like kinase 1): DTC
- POLI (DNA polymerase iota): DTC
- BAZ2B (bromodomain adjacent to zinc finger domain 2B): DTC
- EHMT2 (euchromatic histone lysine methyltransferase 2): DTC
- KAT2A (lysine acetyltransferase 2A): DTC

Compound: NSC-19063
